Organism: Homo sapiens
Source: Human Phenotype Ontology gene annotations
Further genes annotated only to more specific terms: 445

Genes with this phenotype in their diseases (2):
- CHST3 (carbohydrate sulfotransferase 3): spondyloepiphyseal dysplasia with congenital joint dislocations (OMIM:143095)
- PPP2R1A (protein phosphatase 2 scaffold subunit Aalpha): Houge-Janssens syndrome 2 (OMIM:616362, 1/3)

Phenotype: Deviation of the 5th finger
Displacement of the 5th finger from its normal position.
Identifier: HP:0009179
Synonyms: Displaced little finger; Displaced pinkie finger; Displaced pinky finger; Laterally displaced fifth finger
Parent terms: is a Deviation of finger; is a Abnormal 5th finger morphology
Child terms with annotated genes: Clinodactyly of the 5th finger (446); Ulnar deviation of the 5th finger (1)
